# MPP7-DLG1-LIN7 complex

Organism: Homo sapiens
Source: Gene Ontology annotations
Aspect: cellular component
Evidence codes: IBA biological aspect of ancestor; IDA direct assay

A heterotrimeric protein complex formed by the association of MMP7, DLG1 and either LIN7A or LIN7C; regulates the stability and localization of DLG1 to cell junctions.

Genes annotated directly (5):
- DLG1 (discs large MAGUK scaffold protein 1): part of, IDA PMID:17237226
- LIN7A (lin-7 cell polarity scaffold A): part of, IBA
- LIN7B (lin-7 cell polarity scaffold B): part of, IBA
- LIN7C (lin-7 cell polarity scaffold C): part of, IDA PMID:20702775; IBA
- MPP7 (MAGUK p55 scaffold protein 7): part of, IDA PMID:17237226; IDA PMID:20702775

Identifier: GO:0097025
Parent terms: is a plasma membrane protein complex; part of adherens junction
